Gene set: repressing transcription factor binding
Species: Homo sapiens
Database: Harmonizome dataset GO Molecular Function Annotations 2015
Description: Interacting selectively and non-covalently with a transcription repressor, any protein whose activity is required to prevent or downregulate transcription. (Gene Ontology, GO_0070491)
Link: http://amigo.geneontology.org/amigo/term/GO:0070491
Set type: molecular function

Genes (53):
CBX5, GATA6, HHEX, RUNX2, BBS4, BBS5, NFYB, CTNNB1, SKI, RUNX1, HDAC7, GTF2A2, HMGB1, RBPJ, MKKS, HDAC1, TCERG1, ZMYND8, MYC, HDAC4, ZNF703, KAT5, TCF7L2, RBBP8, HDAC2,
GMNN, PARK7, BBS2, SIN3A, GSC, SRI, MTA2, NOC2L, PRDM5, DMAP1, CHD4, SP1, MIXL1, BBS7, BBS10, STAT3, TCF3, BBS1, CTBP1, HDAC9, TLE4, TTC8, PPARA, HDAC5, TBP,
MTA1, RELA, TCP10L
